Transcription factor: DMC1 (DNA meiotic recombinase 1) (part 2 of 2)
Species: Homo sapiens
Database: TFLink, small- and large-scale evidence

Targets, continued:
PEG3, NUDT16L1, CHTF8, FBN1, BSG, LILRB4, KCTD7, BAZ2B, NAAA, FNDC8, CFL2, CSGALNACT2, PARP10, TRAF2, ANKH, CDK9, PRMT1, MECP2, ZDHHC23, AANAT, NDRG4, EEF1D, PROB1, SOX11, MEGF6,
TYMS, PYCR3, MACROD1, RYBP, C11orf68, ANKRD27, FBXL6, ZNF783, SHROOM1, L3MBTL1, SLC22A14, RALB, PLEK2, TMEM131L, TMEM221, WWC3, ADAMTS18, NPLOC4, IL13, L1CAM, PKD2, MPRIP, DUSP9, FLNA, MAT2A,
RAI14, CTSD, BIN1, GRK3, PPP1CB, EZR, ANKRD33, EPB41L3, ATP1B1, TCTA, TMEM47, PDGFC, CYRIA, XDH, INTS15, TRIOBP, REX1BD, PAFAH1B1, NSD3, NENF, FAM234A, RAB12, MAP2, SEC24D, GARIN6,
CIDEB, RCAN3, MKRN2, GTF2IRD2B, RNPEP, PRKCE, ZFYVE21, TMEM25, CRYGS, PKNOX1, ATAD2B, POM121, RCC2, NPEPPS, RUNX1T1, MAP2K2, GPR157, OR6C1, FHIP2B, PRRG3, OGFRL1, ARFGAP1, PMS2, LYSET, OSMR,
RHOF, MAP1LC3B, ITPRID2, NOVA2, CNTNAP3B, CRYBG1, JRK, CNN2, ARK2C, SETBP1, DYNLT2, ARMH1, FBXO42, CPNE9, LINGO1, YWHAZ, TSPAN3, SEMA5B, SLC6A9, BDKRB2, HDAC4, SLC22A15, VIPR2, RFC5, UMODL1,
CHN2, KCMF1, RAB32, SPOCK1, TGIF1, PHLDB3, ANKRD52, RBFOX1, SUN1, ARF1, ABLIM2, C19orf47, ARHGAP28, CCDC57, C21orf91, USP14, WNT2B, SS18L1, L3MBTL4, PLCG2, ITGA11, LAPTM4B, GCG, TACR2, CDC42SE2,
CAPN5, SOX13, CHMP7, EYA2, PLK3, DIS3L, TMEM74B, ACOXL, ARHGAP33, GPR12, PSMD2, WDR5, PDCD6, PPP6R2, MRPL11, ENO3, WIPI2, DAPK1, MARK3, RUFY3, TRIM5, ZFX, MDGA2, RUBCN, PWWP3B,
PCBP3, LRRC58, FAM107B, LLGL2, PIGZ, SRPX, PFN4, EDEM1, DUSP7, ALDH4A1, CHCHD7, SLC30A1, TBC1D16, SLC25A42, OR6B2, NEDD1, FLII, SENP8, EMID1, DPH6, ADARB2, ATXN7L1, GPR146, FOXRED2, NRXN2,
BMP8B, TMEM132A, DENND2D, BSCL2, INSM1, IKBKG, YBX3, HDLBP, DUSP4, TCF4, INHBB, ATP6V0A2, ITGA10, ZNF215, RALGAPB, NRP1, KCNH3, FTCD, ARMCX6, DENND5A, GPRIN1, SGK3, SEC24B, SCAMP1, PDE1C,
CALM2, TMEM150C, MAP3K5, FSD1, GGPS1, TRIB1, HABP4, SEH1L, ENDOD1, ANKEF1, ADGRB1, ATG9B, RHCE, CRMP1, NEURL1B, TEX56P, TRAK1, KCNQ3, RER1, WASHC4, LETM1, SPMAP2, KCNS3, CAMK2B, BCL11A,
KDM2B, WWC1, EXD3, NPNT, SGCB, MEST, ZBTB34, GLT8D1, HYAL2, NIN, SLC25A4, ARHGEF17, NOM1, CYFIP1, FRMD8, SPG21, EIF4G1, SLC67A1, BCL11B, WDR81, TMOD2, TTC22, NT5M, ASXL1, GNG12,
AGFG1, TGFBR1, NRBP1, ASIC2, EPPK1, ARFGEF3, PIK3CA, PTH1R, EHF, KPNA1, GJB6, SEPTIN1, PM20D2, RHBDL3, CHL1, TERT, N4BP3, TPM4, RNF31, ASAP1, RNF128, MPP3, RAN, RAB42, MISP3,
KLF15, ANKLE2, BOD1, SLC25A28, PHRF1, NLRP5, ZCCHC2, SPTBN1, JPT1, SP1, S1PR4, ERICH1, APBB1IP, DLX3, C1QTNF8, TTLL10, BBC3, GABRA3, TMEM37, PEAK1, TMEM38B, SMIM10, PIAS2, MPST, SGSM1,
STX18, RFX7, SLC45A4, CDHR2, PDE3B, ITGA9, APOB, NPDC1, LZTS2, IGFBP6, TMPPE, SLC26A5, THBS4, ECI1, MID1, CRACDL, GZF1, SPATS2, SDC1, BICRA, ERFE, DENND1C, EPHA10, RALBP1, DSC2,
SCX, PKIG, WDR91, CTHRC1, SLIT1, GRM6, ZIK1, TGFBR3, LHFPL2, CENPI, MXRA8, GIGYF1, ANKRD6, COTL1, SCNN1A, TACC3, FOXC2, SYT12, GRK5, TBXA2R, SEZ6L, C2orf72, LCOR, JOSD1, NCOA1,
GTPBP6, KLF3, ZNF28, ARL8A, ADCK5, CAST, DNM1, KRAS, MYCL, ZNF536, CBX3, SCAP, P3H4, SLC6A11, PJA1, FAT2, NAGLU, ARHGEF10, RCC1, MAP2K7, WDSUB1, PPIL6, APLP1, MADCAM1, DSG2,
DMGDH, ARHGEF11, ZNF16, PTPRK, PRIMA1, FOXC1, G3BP1, COMMD3, CFAP46, ABTB3, RNF187, UBE3C, FBXO31, ERVK3-1, RFLNA, SLC4A3, GPRC5B, CD48, FZD6, RSAD2, FAM53A, ZYG11A, INAVA, SPNS2, FBXO41,
CCDC92, KCNIP3, ZNF672, ACOT12, SGPP2, HIVEP1, FTH1, CRLF3, KHDRBS1, SYNGR3, STX2, AKAP17A, ADAMTSL3, LY6E, SCRT1, NUMBL, MVD, RBMS3, MROH6, PRKD1, SRI, POFUT1, LRRC8A, LACC1, NECAB3,
CLMB, CHD7, MAZ, SNX14, GSK3A, PGPEP1, DTNB, MEIS1, FCHSD2, KL, KCNJ5, SYTL2, HHEX, ACE, ADAR, SELENOS, DGKE, CCND3, ANKMY1, SLAIN1, MYO9B, AVIL, FMN2, PARK7, TIGD5,
GRINA, SPACA7, PRRT4, AK4, MNT, PCSK1N, CCND1, CARS1, MAP3K2, ST6GALNAC2, TERF2, PRTFDC1, TEPSIN, COXFA4, RTN2, SMARCA2, NDRG3, UMOD, AIRE, SGO2, CDR2, PRP4K, URGCP, OCC1, GPR37,
PPP5D1P, DOCK7, SIDT1, ZFAND2A, DCLK2, CLIP4, CFAP74, SLC25A39, LYZL1, SNAP91, SHISA8, ATP6V1B2, PMP22, CFL1, SIRT5, ANKRD13A, TMEM131, DLGAP2, MAST1, RNF11, APLP2, SLC25A23, CAMSAP1, HYCC2, ZDHHC8,
CANT1, SHISA9, HTRA1, DDI2, ECRG4, FHL1, SPRY3, BAIAP2L1, RCE1, DIP2C, CLTB, MGME1, PTPRS, PPP4R1, FYN, TPPP, DGAT1, SLC12A4, LLGL1, PHC2, TRIM28, CSMD1, MAP2K3, ATP8A1, PSPH,
GAK, REST, ASIC1, HNRNPA2B1, SLC1A6, YPEL1, ASB13, KLHL35, DAB2IP, HMG20A, JAG1, GRAMD1C, NEK6, CELF4, SPATA1, CRTC3, PIEZO2, NOL4L, CNR1, GNG7, PPIA, AKT3, FAM193A, SORCS1, ENTREP2,
CARD19, SCP2D1, FBXO11, PER2, OGDHL, CARM1, PIWIL4, TRIM44, NOS2, PTOV1, DEUP1, KCTD19, TSNARE1, SLC35F4, SEMA7A, RHBDF2, MRAS, SLC39A4, GIPC1, LCP1, CDAN1, SETD1B, TCOF1, BCL7A, CTCF,
MTCH1, MRNIP, SNX12, MOAP1, DGLUCY, RHBG, DOCK10, COL9A3, NTNG2, HCN1, RILPL1, ITGB2, IRX4, FAXC, MORN1, TMEM259, ARHGAP39, TLE3, GLB1, BOC, FAM217A, CENPV, MARK2, HIPK3, CBX6,
PFAS, DPP4, OPRD1, MIB1, TEDC1, IRX5, DHX30, LYNX1, EXT2, UXS1, RNF220, ARL16, AUH, DNASE1, ANKRD10, PCMTD2, EPHA1, SLC7A1, PNRC1, NSD1, CTSF, IL9R, RPUSD1, FBXW5, PLD2,
VPREB1, ASF1A, CPEB2, MED15, ITGA6, GMPR, DOCK9, PLPPR5, HUNK, ZIC2, ENOPH1, ACAT2, ECPAS, TMOD1, SLC9A2, AGPAT5, MAL2, SESTD1, ADGRG1, BCR, CBX2, RNF180, ERBIN, ADAP1, HIVEP3,
LRAT, SAMD8, ARID1B, FNDC3B, DNAJB6, NRP2, PRRC1, PID1, ADARB1, FAM217B, IRF8, MAFF, HAAO, ZEB1, UBAC1, BMP2, ELOVL1, CD9, GADD45A, MAP3K4, PPP3CA, PIM1, USP36, PRSS23, SFMBT1,
AK5, EPB41L2, STAB1, GAS6, NAIF1, TSC22D2, TARS3, MICAL3, HSPG2, RAPGEFL1, GREB1L, NOTCH3, MRGBP, TMEM121, HAUS8, CARD11, GNA11, NECTIN1, TBC1D30, PITPNA, UBE2E2, SLIT3, ZNF511, ACTG1, FBLN7,
TLX1, ASS1, ITGB4, IL6ST, ACO1, NELFA, PPP2R3B, PDLIM2, MAD1L1, GLB1L2, ALG5, PTPRG, FAM181B, HENMT1, SLC22A31, CHN1, ZBTB44, PSMA7, USP25, SFXN4, ITGAX, RWDD3, ASXL3, RASL11B, TCEA1,
GGA2, TRIM67, RIMKLA, SLC22A5, RIMS4, SZRD1, KMT2C, ANO4, PLBD2, CCDC122, SLC41A1, STK32A, WRNIP1, PLAC1, PRR5, TTLL12, HSF5, BAHD1, FARP2, SIPA1, PRELID3A, PCDH9, RAPGEF2, ZFP69, TAPT1,
IL17D, CALHM6, CAPRIN1, ADCK2, RMC1, PCOLCE2, CARD10, POMT2, CCNJL, SLC29A3, ZYG11B, PLOD2, MCUB, ANO7, SLC19A3, CLEC2L, MBOAT7, SLC43A2, MIMS2, ZFAT, CYFIP2, FGF9, RNF227, ZNF879, USP28,
BMAL1, SRD5A3, INSR, ZFAND2B, NLGN2, KCNIP4, HTT, EFHD2, BCL2, ZNF683, FGF18, SH3BGRL, TSEN54, TOMM20L, ST3GAL5, SLC35D3, TRRAP, PHYKPL, UBE2D4, VDAC3, PAPSS2, NEDD4, VGLL4, PARP12, TEAD1,
EPB41L1, NUP214, PIAS4, NCSTN, LPAR1, CD163L1, ARFGEF1, ABCB10, TUBB4B, TEX30, PLK5, NSFL1C, JMJD8, NUP62, IMPDH1, SVIL, NCK2, TSEN34, RGS12, SKOR1, REV3L, MTMR12, SMIM13, ULK2, ICA1,
EXT1, VPS37D, GFPT2, SLC35F3, FAT1, MLXIP, FAM117B, CPT1A, UBE2S, ATP13A2, MRTFA, SLC22A3, BLM, VCP, INSYN2A, RRM2, SDF4, ANO1, DNAL4, SPINDOC, RFFL, LRFN5, ACER3, PTEN, UGCG,
PNMA1, PCNX1, ABHD5, DMWD, BTBD1, EHMT2, AMH, OLFM1, METTL9, SLC25A24, SDHA, FOSL2, NEURL1, TMEM203, RASD1, PRRT1, KCTD15, GAD2, SCARF1, GSG1L, NT5DC1, EGLN2, DPP10, FGD4, OST4,
TIGAR, NSMAF, PRDM11, ZNF385D, MOSMO, CHMP6, ZBTB14, GCSH, PLEKHG4B, LDLRAD3, DOT1L, RAB11FIP4, PSMD13, GRB14, RSPO4, DLL1, TECTA, ZNRF2, MINK1, GLI4, SYT17, LPCAT1, PLCB4, RAP2B, AACS,
PPP2R1A, GNAI2, HLCS, DUSP22, ADGRD1, GATD1, WDR17, CREB3, OBSL1, CHST15, CRELD2, AGAP1, TXNDC5, GABRD, CRAMP1, NR4A2, PLAU, CACNA1H, ANO8, WTIP, BTBD6, ATP4B, CCDC171, TTYH1, ANXA11,
SMYD3, TACC2, IL4R, FHIT, DNAH2, FBXW4, DMD, RALY, PTPN6, NAPRT, PTPRU, ZEB2, IL10RA, ATP8B1, GPSM1, AKIRIN1, PXYLP1, KLF5, KCNK2, RPS6KA5, PHF21B, PSMA1, CEP131, INTS1, WDR88,
KCTD12, ERGIC1, LAIR1, CDH24, FYTTD1, CERS4, FBXO27, NIPA1, DESI2, SERGEF, CPNE5, SHOC2, TCEAL8, ATP1B3, KCTD11, MAP6D1, ELF2, CYB5D2, CCDC183, F9, SUSD1, GRHL1, VAX1, DRD1, PITHD1,
NAPEPLD, NAA38, GPR156, RIMS3, INTU, KATNAL2, TIPE3, SLC30A4, GPLD1, OLA1, RAB15, MCU, SANBR, SMARCA4, WDR90, SLC30A8, SMARCD3, DPH1, GET4, PATJ, PFKL, PPM1H, UAP1L1, VSIG8, TRPM3,
SAPCD1, PSCA, IL17C, RDH10, PLXNB3, NRCAM, NFKB1, ZNF385A, SH2B3, LARP1, CCDC12, BRSK1, ZNF488, NRSN1, PRR16, SCARB2, MELTF, RNF38, BLOC1S3, YWHAH, SSU72, TBC1D10B, EPCAM, POMGNT2, SOBP,
ZNF800, PPM1A, KCNQ2, IGSF9B, FOXD4, ARHGEF33, VPS36, BAIAP3, ARV1, ZNF34, RGS9BP, FZR1, ZNF641, PRSS27, DIO3, RAPGEF4, U2SURP, MYH10, BMP4, CLIP2, LTB4R, SLC7A6, RERE, AFG3L2, UBE2H,
PPP1R3E, CAP1, RANBP9, SPIN2B, SACK1G, RASGEF1C, TRAPPC5, ZFPM1, APCDD1, C8G, PPP1CA, PIGX, ACIN1, OLIG1, UNC5D, CUL9, SLC2A14, DOCK8, SLC27A3, FZD8, NACC1, SLX4, TUBGCP2, ASPRV1, PPM1M,
LAMA3, SNAPC4, DOC2B, PPP1R1A, CGREF1, NAA50, SH2B2, MAPK3, USB1, PPP1R13B, ENGASE, CEBPB, VIPR1, HOXA10, PTPDC1, LRRC14, B3GALNT2, PLCD3, HOXD8, PWWP2B, CDYL, RASSF7, CCDC110, ATP5MJ, ABHD4,
METRN, CBLN1, SRRM2, DBF4, ARHGAP10, TSC22D3, KDM4B, GALNT10, KDM2A, BMPR2, GFI1B, SYPL1, VPS13D, COPS6, EGFL7, KCNB2, UBE2E1, PPL, CD6, TXNDC16, TDRD7, S100A9, EIF4ENIF1, VAPA, CCNO,
HIPK2, TLN2, MTSS2, PLCH2, FBRS, CHST14, NADK, GLRX5, ARL10, HACD3, SMOX, PPP3R1, C1orf21, CEBPG, PLCG1, ARFGEF2, DDX6, GLIS3, PLXDC1, MTCP1, KDSR, VWA5B2, HRH2, MAP7D1, C1orf50,
SMARCC2, VEPH1, CTBP2, ADAMTS6, ELOB, ACVR1B, DNMBP, RASSF8, PYGO2, LARP6, CAV2, CRIM1, CREBRF, FRS3, COL20A1, TBC1D9B, FOXA2, DDHD2, KIFC3, H6PD, P2RX2, PRRC2B, TTLL9, LSM7, GSKIP,
HSF2BP, BAG5, SLC35E1, FBXL19, CYBA, LYSMD4, ATXN7L2, MAFB, TMEM62, GDNF, EBPL, ABR, NPW, LRRC15, CDC34, OTOP1, PAX6, PDZRN3, CTDP1, EIF1AD, GTF3A, OR4K2, NAGS, NPR2, EEIG2,
RAD51B, PROS1, AHCYL1, BANP, MAF1, HAND2, RIOX2, ADAMTS7, FAAH, ME3, PNMT, ART5, TBC1D5, OSTF1, CLBA1, PGCKA1, BMAL2, HMCN2, TNFAIP2, LACTB, PTPMT1, ZCCHC14, TMEM117, SIGMAR1, EVI5L,
ACVR1, CCSER1, ZNF71, MMD, USP22, ETS2, GSC2, FA2H, AARSD1, FAM53B, NMRK1, EBF1, HES2, EPC1, BTG4, DUSP14, ATP12A, IRF5, ITPR1, RNH1, CCNF, TRMT9B, TTC6, RDH13, AP5S1,
SCRIB, TTC7A, CKB, FAM184A, DOK4, ARHGAP45, PFN1, SLC25A10, ADO, CDC42BPB, ZBED1, TLCD4-RWDD3, GRK6, RIC1, PBX3, ATIC, DNAH10, YTHDF1, SSC4D, ZMYND15, SRRM3, SIN3B, TNRC18, CCL16, DIDO1,
ATPAF1, YBX1, DSP, FASTK, KIAA0232, TP53I11, FAM149A, LTBP3, VSTM4, WDR27, RNF217, EIF4EBP2, SPIN3, PPP1R3F, DNAJB2, DDR1, TUBB2B, UVSSA, SSH1, MNS1, CBLL2, AIFM3, GOLM1, GK, GABRB3,
NUDT3, SLBP, GALNT9, PTTG1IP, GLI3, SP8, CABLES1, ZNRF1, INPP1, LHX3, GSN, BLMH, SLC17A9, FHAD1, RAB22A, CAMTA1, RAP1GAP, NREP, ADAMTS16, PAIP1, SSBP4, LMBR1, FOXN3, CRTC1, AQP5,
BARHL2, RTL5, MCM9, ZNF280D, ARHGAP42, KLHDC7B, FBXL14, TWIST1, LPIN2, SP5, NOP53, GPAA1, HSDL1, SON, BCL9, LMO2, DIRAS2, ITM2A, SLC6A8, CDKN1C, RAB35, CHD9, OGFOD3, STX11, RETREG1,
C1orf198, POLE, EPS8L2, SMAD5, BNIP3, ILK, KMT2E, IMMP2L, ELMOD1, GNA13, IRX2-DT, DLGAP4, CLSTN2, GRIN3B, INPP4A, SPPL2B, ST3GAL2, SNN, CASP3, PCYT2, GOLGA3, ABHD12B, FNIP2, ARHGAP6, FOXK2,
STMN3, HACD2, SIL1, NRDC, CELF5, LRRK1, CSNK1G2, DKC1, LRRC75A, SMPD4, TRIM47, PARM1, TUFT1, IRX3, SLC20A1, ABHD1, SFRP1, NEDD4L, MED16, RIPOR2, DVL1, ZMYM2, PLD3, FAM169A, MKRN1,
NAA60, APC2, ANKRD13B, FBXL18, LMF1, NUDT8, ANKRD16, NPY5R, GGACT, DKFZp313A047, SHISA6, PALD1, CHMP4B, SEC61A2, DCUN1D4, NATD1, LRIG1, MACF1, SHC2, TUBA1B, GRIN2C, BMP1, NOVA1, GALP, FAHD1,
MEGF11, ARVCF, NHERF2, RRP1B, GAA, TRPC3, SLC5A10, RHBDF1, AP3M2, CXXC5, CIMIP2B, TRIP13, SYNGR2, BANF1, ETNK2, HEBP1, DPP6, TMEM151A, NFE2L2, CD99, DPY19L3, PRDM4, IGF2, PPARGC1A, NEK7,
BEND4, VAV2, HHAT, EDC4, FN3K, JUND, SULT4A1, TRAPPC9, ZFP64, OTUD4, UNC79, SKA3, GLYR1, RAB2A, ZFTA, HSF1, AFDN, ELOVL2, GLB1L3, PDZD2, ZBTB39, PI4KA, BRF1, BATF3, LTBP4,
USP49, HTR4, BID, HRH3, CCDC88C, GREM2, PTPRT, ANKDD1A, UBE2Z, STKLD1, GNAL, SGMS2, PDIA6, DENND5B, CAPN3, PRDM15, NTM, PFKFB3, ADAMTS10, PEDS1-UBE2V1, LRRC37A3, DLX6, C14orf180, KCNK3, KMT5C,
KREMEN1, KLF6, AGL, FAM222A, ONECUT1, LIMD1, LAIR2, INTS13, TTC3, PLXNA3, HECTD2, ARHGEF12, MOB2, SEMA3C, KCNC4, COL9A2, PRICKLE4, IHH, RHOG, MARVELD1, PDIA3, SLC9A5, PPP1R9B, BRD9, VARS1,
IBA57, DHRS11, SP4, PUF60, IRF1, RABL6, TMEM187, FXR2, HHIP, MROH5, MYBPHL, NPIPB2, KIF5C, ZNF358, ZNF18, TAF4, TNXB, PRSS21, CACNB2, CCSER2, CPSF1, NACC2, ZNF618, PTPN23, C1QTNF12,
TUB, NR2F6, IGFBP3, SELENOO, TMEM80, ELF4, KIF13A, KANK4, ZFAND4, DUSP16, LIG3, ACHE, PAXIP1, ZDHHC2, PTPN2, EIF2AK1, TRPM2, BPHL, GMFG, ELFN2, NEURL4, STOX2, AMN, ZNF600, MARCHF10,
EPS8, A1BG, TBC1D13, FAM228B, BABAM2, PPARGC1B, PGBD5, PIANP, CBLN3, PLAC9, HIBCH, HTR6, B4GALT6, NOC4L, FMR1, ARMCX3, ANXA5, PROK2, IKZF1, GLTP, MYO18A, PITPNM1, TMEM179, HMGN1, NSMF,
SLC7A5, ULK1, CYTH1, ATP5F1D, NFASC, MCMBP, VPS4A, CCDC149, FZD3, N4BP2, SCN8A, PLPP5, TMEM268, TRAPPC12, BCAR1, GPSM2, SPECC1, CDK6, CRTAP, PTPN9, ATP8B2, PPM1N, CASZ1, LIPT2, ARMC6,
ASMT, MMP11, CNOT12, SPG7, NCMAP, DENND1A, PHACTR2, PPP2R2C, C3orf80, AQP11, NECAB2, HSPA12B, REPIN1, MIDEAS, ACTN3, PRMT2, SLC25A6, TMEM178B, CDH2, REV1, PUM1, SPIRE2, THOP1, STAU2, CRLS1,
PREP, UST, LYSMD2, TTC21A, POU3F1, ZFP28, INSIG1, RASSF3, PRKCD, NR3C1, LSMEM1, C1orf53, SBK1, RAB24, SPNS3, FRG1, TEX10, TPRG1L, SMCHD1, PPP1R14C, SPPL3, SRSF9, PPP2R2D, SLC12A7, ARHGEF9,
JAK1, BBIP1, SACK1H, SARAF, ZNF395, PSMB11, SYT14, DENND1B, FOXD1, NEFM, PPP1R9A, SH3BP2, PCNX3, NTRK1, STX3, NRG4, JAKMIP1, OLFML2A, PIGQ, KCNG2, FBXW11, PRUNE2, WNK2, COPRS, NT5C,
CLMN, ARHGAP8, FAM174B, USP48, CYLD, LRP5, ADCY7, CCDC178, LRP5L, SLC18A3, LAMA5, MXD1, DPP7, PABPN1, SNX10, MIR9-1HG, SEPTIN10, FAM3A, SYNDIG1L, RTL6, FXN, ACACA, SACS, KLF4, TYSND1,
SLC25A51, SBF1, EFHC1, STARD10, CTSH, WNT7B, TNK2, RECQL4, PDCD2, TMEM248, PABPC4, AKAP8, MPP1, CCNG2, ARID4B, EHMT1, CAPN15, MARVELD2, SPRING, APBA1, NHSL3, TWF1, BOP1, BTNL9, ERO1A,
FOXK1, VPS16, ADRM1, KIAA1549, DUSP2, ACTN4, KCNE5, PRDM16, RHOD, DNAJB14, SINHCAF, MEIOB, SOX8, CIRBP, HSD11B2, RHBDL1, FEZ1, CHAF1B, CNNM4, SLC4A2, IFT25, IGSF3, KCNK15, ALOX15B, FHOD3,
TLL1, TOR1B, FRAT1, SEC16B, PYY, PGM1, APPL1, RHOBTB2, SLC38A2, HAS3, DNAAF1, LTBP2, MEIS3, PHF20L1, DYNLL1, ENHO, FGF8, SEC16A, ARMH4, SPRY1, MAP7D2, HDGFL3, ZNF438, TMCC1, NR6A1,
FHDC1, PLEKHA1, ETS1, PIK3AP1, EML5, ITPR2, THRB, ARSG, RBM44, DYNC1I1, DHRSX, QSER1, KLF11, OTUD3, BMPR1A, KCND3, PAWR, IL12RB2, RPRM, EFNB2, POU2F2, HUWE1, CRIPAK, LRRC8D, ANKS6,
PRCD, SLTM, MLLT3, SOX10, IFT43, BCO2, TPD52, EPHX4, LGALS3, CARNS1, AFMID, LRRC36, TBC1D1, BACH2, POU2AF2, NTNG1, ARHGEF7, AADAT, GAN, PRMT2IP, DVL3, KCNK12, NOTUM, SOS2, TCP11L1,
MFAP3L, MRTFB, ELAVL1, MAPK10, SPPL2A, JADE1, MSH6, DRAM1, APRT, ACSF3, CACNA2D3, MGAT5, AKAP19, TSPAN1, KCNQ4, RYR1, SEPTIN3, KCNH2, BRWD1, PCMTD1, MTUS1, ITPKB, LRRC75B, GEMIN6, HIP1,
DNAJA2, DOCK5, INTS12, PTPRD, SMAD9, WNT4, XXYLT1, PLAGL2, RREB1, RBCK1, CISD3, B4GALT7, DNLZ, EEFSEC, TTLL11, DUOX1, SEMA4B, SLC32A1, UPF3A, MRAP, COLEC10, GPC1, ZC3H7A, HTATSF1, SYNGR1,
IMPACT, SPIB, CDH4, ABHD3, COQ2, WNT9B, SMIM10L1, NT5DC3, VSTM2B, SLC4A11, HCFC1, TTC39A, SPTBN5, XKR4, MBD6, STXBP5, FIBCD1, HTR7, GALR1, PAOX, ATP6AP1, PDLIM3, CDC16, SEMA6D, FAM20C,
SLC12A8, CABP7, DYNC1LI2, RALGDS
